Organism: Homo sapiens
Source: Harmonizome dataset GeneRIF Biological Term Annotations
Set type: biological term
Association: gene-biological term associations from literature-supported statements describing functions of genes
Measurement: association by literature curation

Genes (7):
ABCB1 ABCC1 CALB1 ICAM1 MAP1LC3A TSC2 VEGFC

Gene set: tubers
